# PKDCC

Organism: Homo sapiens
Source: miEAA, NPInter mature

microRNAs (35):
hsa-miR-1205, hsa-miR-1231, hsa-miR-1256, hsa-miR-1271-5p, hsa-miR-130a-3p, hsa-miR-137-3p, hsa-miR-182-3p, hsa-miR-1909-3p, hsa-miR-23a-3p, hsa-miR-23b-3p, hsa-miR-23c, hsa-miR-25-3p, hsa-miR-302c-3p, hsa-miR-3143, hsa-miR-3146, hsa-miR-32-3p, hsa-miR-324-3p, hsa-miR-342-3p, hsa-miR-363-3p, hsa-miR-363-5p, hsa-miR-367-3p, hsa-miR-370-3p, hsa-miR-4288, hsa-miR-4314, hsa-miR-450b-3p,
hsa-miR-497-3p, hsa-miR-507, hsa-miR-543, hsa-miR-557, hsa-miR-632, hsa-miR-645, hsa-miR-769-3p, hsa-miR-92a-1-5p, hsa-miR-92b-3p, hsa-miR-96-3p
